Organism: Mus musculus
Source: singleCellBase
Tissue: Blood

Markers, PMID 32302378 (1):
Il7r

Cell type: Mp cells, Blood
Papers: Physiological expression and function of the MDR1 transporter in cytotoxic T lymphocytes
